# ZNF655 (zinc finger protein 655)

Organism: Homo sapiens
Source: ChEA3 tissue library, breast
Content: genes co-expressed with the factor in samples of this tissue

Co-expressed genes (300):
CYLD, IFI16, TUT4, ATM, ZNF529, ANKRD10, FAM135A, ZMYM6, WDR19, ZNF264, GANC, PIK3C3, ANGEL2, AKAP13, GFOD3P, TARBP1, FLVCR1, RRN3P1, DDX17, AC131097.4, ZNF528, TRAF3IP3, KLF12, EP300, PLEKHA3P1,
ZNF266, N4BP2L2, NEK9, MACF1, FNTA, GPR75, WSB1, BTN3A3, MYSM1, RESF1, RP11-262M14.2, XRRA1, S1PR4, RP11-271K11.1, ZNF512, TRAV8-3, ADAM28, CARD8, AMY2B, CRLF3, HGSNAT, RP11-552E4.3, RP11-126O22.6, BTBD6P1, RP11-162O14.1,
RP11-162O14.2, RBMXL1, ZNF548, RP11-667K14.8, FAM163A, PMS2P11, USP9YP21, FYRD1, SAMD9L, ARL4AP1, CAPRIN2, ATF7IP, FAUP2, RP11-444B24.2, RBM5, ZNF518B, LAMTOR3P2, MTND2P3, RP11-79J24.1, RNASE11, RP11-1324A7.2, CDC14A, NXT1P1, OR2A14, AGGF1P8,
LYST, RP11-655B23.1, ZNF663P, RPL5P19, IGHV3-35, RP11-368M16.8, RP11-756D7.1, RP11-381O7.3, RP1-15D7.1, RCOR3, LPAR6, USP16, RP11-281O15.5, AMER2, OR4C9P, SUCLG2P2, DCAF8, IL10RA, OGA, RBMS2, CDK5RAP1, ZNF382, OGT, AGGF1P7, SP100,
PARVG, RUNX1, ATP1B3P1, RP11-798G7.4, SH3GLB1, RP11-382D8.3, STAT2, NLRC5, AGO4, TCF4, EBLN2, STAT6, ZNF44, FBXW4P1, ENTPD4, RP11-129H15.4, RPS27AP14, RIN2, RBM26, DENND3, RP11-995C19.2, DMTF1, RP11-621K7.1, PTAR1, NPIPB4,
AFF1, TRIM22, ARID1B, OR2A25, RBMXP1, ITGA1, RASAL2, RBM33, HLA-DMB, TRAK1, PSMA6P1, CTD-3222D19.2, EZH1, PSMD11, CTD-3214H19.12, TK2, AHSA2P, HSP90AA5P, PTPRM, IKBKB, GSAP, PPP6R2P1, PRKD2, RBM6, CLEC2D,
C12orf56, LSM3P4, TBC1D4, CCDC66, ACTBP12, OR4A49P, MTMR10, WDFY2, AC105443.2, TRAF5, SEC14L3, SEC22C, ZEB1, RSRP1, FMNL2, AAK1, POLK, ARHGEF7, CYTH4, TOX4P1, NLRC3, AGGF1P4, RNF217, ETS1, SYCP2L,
AKT3, TFCP2, AGGF1P5, C1RL, NR2C1, EVC, ACIN1, ITPR2, ICE2, GOLGA8N, ZEB2, FMNL3, LPP, CIITA, BIRC2, STX7, MAML2, TRAF1, HYCC1, STX2, ZNF587, KHDC4, RGPD6, RP11-182N22.7, ZNF101,
DST, ZNF207, CTD-2265D6.2, NAV2, DNAAF9, DGLUCY, VSTM4, ZNF532, ZNF814, GABBR1, SRSF11, BTN2A2, RP11-435I10.3, LIX1L, GNPDA2, THOC1, CFLAR, ZBTB38, DOCK10, MXRA7, TRIM69, HIVEP2, CYSLTR2, ERCC5, INPP5D,
VPS13C, KCNC4, AC096582.9, RPL7P56, RP11-113C12.4, BNC2, UTRN, BRD8, ZRANB2, CLHC1, FRY, VAMP4, CALM1P1, CLK1, IKZF3, MSN, CEP85L, JMJD1C, RP11-488L18.4, GVINP1, USP11, CCDC14, AKNA, RP11-74M13.5, GYPE,
ZNF439, FAUP1, APOBEC3G, PTPRE, SPRED1, TRANK1, DEFB108B, RBM48, ZNF577, AC002400.1, RP11-34P1.1, CD53, KLHL3, APBA2, PPFIBP1, DOCK5, NOD1, PINLYP, NLRP1, CARMIL3, SETD1A, GPCPD1, RINL, MSRB3, PARP8,
ERAP2, NBPF17P, POLN, ZNF83, RP11-33O4.2, DGKA, SPATA6, EHBP1L1, ZNF559, DOCK8, ARHGEF10, TEX13A, SRSF4, HERC2P2, SUPT20HL2, PRDM2, TBC1D8, ITGA4, CALM1P2, KANSL1, F2R, SLMAP, SLC35E2B, RCBTB2, ZNF37BP
